Gene list: Glycogen storage disease type 4
Species: Homo sapiens
Database: Enrichr library Rare Diseases GeneRIF ARCHS4 Predictions
Set type: genes associated with a disease
Resource: https://www.ncbi.nlm.nih.gov/gene/about-generif

Genes (200):
ABCD1, ACADVL, ACSL1, ACTN4, ADAM15, AKT1, AKT1S1, ALDH4A1, AMDHD2, ANAPC2, ANXA11, AP3D1, AP5B1, APH1A, ARAP1, ARFGAP1, ARHGEF10L, ATG9A, ATP13A1, BAG6, BAX, BSG, CAPNS1, CARM1, CD151,
CEBPB, CENPB, CERS2, CHMP4B, CHPF, CHPF2, CLCN7, CLPTM1, CLUH, CORO1B, CRTAP, CTDNEP1, CTDSP1, CTSA, CUEDC1, DNASE1L1, DNM2, DVL1, EHBP1L1, ERF, ERGIC1, ESRRA, FASTK, FHOD1, FLII,
FURIN, GAA, GAK, GANAB, GNAI2, GNB2, GPAA1, GRINA, GRN, GYS1, H6PD, HDLBP, HM13, HS1BP3, IGF2R, IL13RA1, IMPDH1, INF2, INPPL1, INTS1, IRAK1, ISY1-RAB43, KDELR1, KHNYN, KIAA2013,
KIF1C, KLF16, LAMP1, LASP1, LDHD, LGALS3BP, LMF2, LONP1, LRP10, LRP5, MAFK, MAN2B1, MAP2K2, MAP3K11, MAPKAPK2, MED25, MGAT1, MGAT4B, MKNK2, MOGS, MYO1C, NACC1, NADK, NAGLU, NCLN,
NECTIN2, NELFB, NFE2L1, NOMO1, NOMO2, NOP9, NPEPL1, NPLOC4, NUCB1, OGDH, OGFR, P4HB, PACSIN2, PACSIN3, PCNX3, PGAP6, PGM1, PHC2, PIEZO1, PLEKHM2, PLOD1, PLOD3, PLXNB2, PNPLA6, POR,
PPP6R1, PRKACA, PRKCD, PRKCSH, PTPA, PTPN23, PXN, RAB1B, RAB35, RAB5C, RNH1, RNPEP, RPS6KA4, RRBP1, RUSF1, RXRA, SBNO2, SCAF1, SCRIB, SCYL1, SDF4, SEC61A1, SEPTIN9, SH3BP5L, SLC12A4,
SLC16A3, SLC2A4RG, SLC38A10, SLC39A7, SLC4A2, SMARCD2, SMG5, SQSTM1, STBD1, STK40, SURF4, SZRD1, TAOK2, TBC1D9B, TCIRG1, TFE3, TKT, TM9SF4, TMBIM1, TMEM127, TMEM129, TMEM214, TMEM250, TMEM259, TMEM63B,
TNFRSF1A, TOM1, TPCN1, TPD52L2, TRAPPC14, TRIM25, TRIM8, TRIP10, TSPAN4, TWF2, UNC93B1, UPF1, USF2, USP19, VASP, VPS37C, WDR81, WDTC1, ZDHHC5, ZDHHC7, ZNF768, ZNF787, ZNF865, ZSWIM8, ZYX
